Organism: Xenopus laevis
Source: Gene Ontology annotations
Aspect: biological process
Evidence codes: IEA electronic annotation

Genes annotated directly (1):
- plpp1.L: acts upstream of or within, IEA

Further genes annotated to more specific terms (28):
- fig4.L (FIG4 phosphoinositide 5-phosphatase L homeolog)
- inpp5a.2.L (inositol polyphosphate-5-phosphatase, 40kDa, gene 2 L homeolog)
- inpp5a.L (inositol polyphosphate-5-phosphatase A L homeolog)
- inpp5a.S (inositol polyphosphate-5-phosphatase A S homeolog)
- inpp5b.L (inositol polyphosphate-5-phosphatase B L homeolog)
- inpp5d.L (inositol polyphosphate-5-phosphatase D L homeolog)
- inpp5d.S (inositol polyphosphate-5-phosphatase D S homeolog)
- inpp5j.L (inositol polyphosphate-5-phosphatase J L homeolog)
- inpp5k.L (inositol polyphosphate-5-phosphatase K L homeolog)
- inppl1a.L (inositol polyphosphate phosphatase-like 1a L homeolog)
- inppl1b.L (inositol polyphosphate phosphatase-like 1B L homeolog)
- mtmr1.L (myotubularin related protein 1 L homeolog)
- mtmr3.L (myotubularin related protein 3 homeolog L)
- mtmr3.S (myotubularin related protein 3 homeolog S)
- mtmr4.L (myotubularin related protein 4 L homeolog)
- mtmr4.S (myotubularin related protein 4 S homeolog)
- mtmr7.L (myotubularin related protein 7 L homeolog)
- ocrl.L (oculocerebrorenal syndrome of Lowe L homeolog)
- ocrl.S (oculocerebrorenal syndrome of Lowe S homeolog)
- pip4p1.L (phosphatidylinositol-4,5-bisphosphate 4-phosphatase 1 L homeolog)
- pip4p1.S (phosphatidylinositol-4,5-bisphosphate 4-phosphatase 1 S homeolog)
- pip4p2.L (phosphatidylinositol-4,5-bisphosphate 4-phosphatase 2 L homeolog)
- pip4p2.S (phosphatidylinositol-4,5-bisphosphate 4-phosphatase 2 S homeolog)
- pten.L (phosphatase and tensin homolog L homeolog)
- pten.S (phosphatase and tensin homolog S homeolog)
- sacm1l.L (SAC1 like phosphatidylinositide phosphatase L homeolog)
- synj1.L (synaptojanin 1 L homeolog)
- synj1.S (synaptojanin 1 S homeolog)

GO term: phospholipid dephosphorylation
The process of removing one or more phosphate groups from a phosphorylated lipid, any member of a group of substances soluble in lipid solvents but only sparingly soluble in aqueous solvents.
Identifier: GO:0046839
Parent terms: is a dephosphorylation; is a lipid modification
Child terms with annotated genes: phosphatidylinositol dephosphorylation (28)
